# Histone Sumoylation

Organism: Homo sapiens
Source: Enrichr library Elsevier Pathway Collection
Set type: genes taking part in a curated pathway
Resource: http://www.transgene.ru/disease-pathways/

Genes (19):
- UBA2 (ubiquitin like modifier activating enzyme 2)
- SAE1 (SUMO1 activating enzyme subunit 1)
- EP300 (EP300 lysine acetyltransferase)
- RCOR1 (REST corepressor 1)
- SUMO1 (small ubiquitin like modifier 1)
- RANBP2 (RAN binding protein 2)
- PIAS1 (protein inhibitor of activated STAT 1)
- SUMO2 (small ubiquitin like modifier 2)
- CBX5 (chromobox 5)
- UBE2I (ubiquitin conjugating enzyme E2 I)
- HSF1 (heat shock transcription factor 1)
- TP53 (tumor protein p53)
- PML (PML nuclear body scaffold)
- RANGAP1 (Ran GTPase activating protein 1)
- SP100 (SP100 nuclear body protein)
- KDM1A (lysine demethylase 1A)
- SUMO3 (small ubiquitin like modifier 3)
- MBD1 (methyl-CpG binding domain protein 1)
- HDAC4 (histone deacetylase 4)
